Relations of Homo sapiens LGR5 in curated interaction databases, through Pathway Commons

LGR5 interacts with APP (IntAct) [PMID 30664241]; CNPY3 (BioGRID) [PMID 33961781]; DHPS (BioGRID) [PMID 33961781]; LEMD2 (BioGRID) [PMID 33961781]; NBR1 (BioGRID) [PMID 33961781]; NTRK1 (BioGRID) [PMID 25921289]; RHOQ (BioGRID) [PMID 31871319]; RHOU (BioGRID) [PMID 31871319]; RND1 (BioGRID) [PMID 31871319]; RSPO1 (IntAct) [PMID 23809763]; RSPO2 (BioGRID) [PMID 29769720]; ZNRF3 (BioGRID) [PMID 26123262, 33262293].
LGR5 is in a complex with FZD5 (CORUM) [PMID 22473993]; LRP6 (CORUM) [PMID 22473993]; RNF43 (CORUM) [PMID 23756651]; RSPO1 (CORUM) [PMID 23756651].